# transferrin receptor activity

Organism: Xenopus laevis
Source: Gene Ontology annotations
Aspect: molecular function
Evidence codes: IEA electronic annotation

Combining selectively with transferrin, and delivering transferrin into the cell via endocytosis. Transferrin is a major iron carrier protein in vertebrates.

Genes annotated directly (2):
- tfrc.L (transferrin receptor L homeolog): enables, IEA
- tfrc.S (transferrin receptor S homeolog): enables, IEA

Identifier: GO:0004998
Parent terms: is a cargo receptor activity
